Organism: Rattus norvegicus
Source: miEAA, KEGG mature

microRNAs (13):
- rno-miR-133a-5p
- rno-miR-140-3p
- rno-miR-141-3p
- rno-miR-146a-5p
- rno-miR-17-5p
- rno-miR-29a-3p
- rno-miR-29b-3p
- rno-miR-29c-3p
- rno-miR-320-3p
- rno-miR-34a-3p
- rno-miR-351-3p
- rno-miR-378a-3p
- rno-miR-503-5p

microRNA set: Endocytosis
